protein polymerization
Mus musculus, Gene Ontology annotations

The process of creating protein polymers, compounds composed of a large number of component monomers; polymeric proteins may be made up of different or identical monomers. Polymerization occurs by the addition of extra monomers to an existing poly- or oligomeric protein.

Identifier: GO:0051258
Synonyms: protein polymer biosynthesis; protein polymer biosynthetic process; protein polymer formation
Parent terms: is a protein-containing complex assembly
Child terms with annotated genes: free ubiquitin chain polymerization (7); actin filament polymerization (31); intermediate filament polymerization (2); microtubule polymerization (59)
Aspect: biological process
Evidence codes: IDA direct assay; IEA electronic annotation; ISO sequence orthology; ISS sequence or structural similarity; TAS traceable author statement

Genes annotated directly (11):
- Arl6 (ADP-ribosylation factor-like 6): involved in, ISS
- Casq1 (calsequestrin 1): involved in, ISS; IEA; ISO
- Chmp3 (charged multivesicular body protein 3): involved in, IEA
- Crp (C-reactive protein, pentraxin-related): involved in, ISO
- Dnm2 (dynamin 2): involved in, ISS; ISO
- Mapt (microtubule-associated protein tau): involved in, ISO
- Mid1ip1 (Mid1 interacting protein 1 (gastrulation specific G12-like (zebrafish))): involved in, IDA PMID:20457939
- Nefl (neurofilament, light polypeptide): involved in, ISO; IEA
- Orc4 (origin recognition complex, subunit 4): involved in, IDA (part of polar body extrusion after meiotic divisions) PMID:28230328
- Septin2 (septin 2): acts upstream of or within, TAS PMID:16371649
- Vtn (vitronectin): involved in, ISO; IEA

Genes annotated directly: involved in, IEA; ISO (6):
- Chmp2a (charged multivesicular body protein 2A)
- Fga (fibrinogen alpha chain)
- Gpx4 (glutathione peroxidase 4)
- Fgb (fibrinogen beta chain)
- Fgg (fibrinogen gamma chain)
- Casq2 (calsequestrin 2)

Further genes annotated to more specific terms (96):
Abl1, Aif1, Akap9, Ang, Arpc2, Arpc4, Catip, Cav1, Ccdc57, Ccdc66, Cd2ap, Cdk1, Cep192, Cfap100, Ckap2, Ckap5, Clasp1, Clasp2, Clmp, Cnp, Cobl, Coro7, Cpap, Csnk1d, Cstpp1,
Diaph1, Diaph2, Diaph3, Fam107a, Fbxo5, Fgf13, Fhdc1, Gas7, Golga2, Gorasp2, Gsn, Gulp1, Haus2, Hdgfl3, Krt5, Lmod2, Lrrc49, Map4, Map7d3, Mapre1, Mark4, Micall2, Msrb1, Msrb2, Mtss1,
Mzt1, Nde1, Ndel1, Nedd1, Nin, Pcnt, Prkn, Rac1, Rhod, Rnf135, Rp1, Slain1, Slain2, Slc39a13, Ssna1, Tpgs1, Tpgs2, Tppp, Tppp2, Tppp3, Tpx2, Trim32, Trim6, Trpv4, Ttc17,
Ttll1, Tuba1a, Tubb1, Tubg1, Tubg2, Tubgcp2, Tubgcp3, Tubgcp4, Tubgcp5, Tubgcp6, Ube2c, Ube2k, Ube2s, Vasp, Vil1, Was, Washc3, Washc5, Wasl, Wdr72, Zfp207
